# DROSHA

Organism: Homo sapiens
Source: Harmonizome dataset Pathway Commons Protein-Protein Interactions
Set type: interacting protein
Association: protein-protein associations from low-throughput or high-throughput protein-protein interaction data
Measurement: association by data aggregation

drosha, ribonuclease type III. Members of the ribonuclease III superfamily of double-stranded (ds) RNA-specific endoribonucleases participate in diverse RNA maturation and decay pathways in eukaryotic and prokaryotic cells (Fortin et al., 2002 [PubMed 12191433]). The RNase III Drosha is the core nuclease that executes the initiation step of microRNA (miRNA) processing in the nucleus (Lee et al., 2003 [PubMed 14508493]).[supplied by OMIM, Mar 2008] (NCBI Entrez Gene Database, 29102)

Genes (153):
GSK3B SRSF8 SNRPB LUC7L3 MED23 U2AF2 SRPK2 HDAC9 RBM14 PPARGC1A YTHDC1 PLPP3 TULP3 TBL1XR1 U2AF1 SP1 LSM1 RBM39 PKP2 U2SURP FUS SNRPC MTMR6 SNRPD1 OLA1
DDX6 PANX3 LPAR4 ARNT2 DGCR8 HNRNPM LPAR2 DDX39B SAE1 MAGOH IDI2 SNIP1 MTREX KLHL12 TRIB3 PABPC4 SON PDCD6 DDX46 ATF7 SMAD3 KHSRP YAP1 SENP7 SMAD1
DDX50 CACNA1A NCK1 YY1 KHDRBS1 PARP12 HNRNPAB BMI1 DDX21 SIN3A ALMS1 ZMYND8 HNRNPH2 HDAC1 SPEN EHMT1 NKRF HDAC4 GRB2 HDAC5 DDX5 BCL11A CUL3 EBF1 SRRM2
LUC7L2 SRSF6 NOP2 CSMD1 ARHGAP35 SRSF7 SRPK3 CLASRP HDAC2 DDX17 ARID1A KMT2B HNRNPUL2 DIDO1 BCLAF1 ACIN1 LUC7L EIF4ENIF1 HSF4 SMO PNN KIF13B UBC PABPC1 ERCC5
DNAH9 CARM1 SRSF2 TNFRSF8 UTP6 TP53 TJP2 E2F3 CPSF6 DHX15 PRP4K HNRNPC KDM2A WDR35 NCOR2 YLPM1 HELZ2 RBBP6 HNRNPCL1 TRAF3IP3 PCDH9 DDX39A SPTLC2 MAPK8IP3 C1orf35
THRAP3 ZCCHC8 BCL6 PPFIA1 PSMA1 MEN1 SNRNP70 SNRPA ZNF443 RBM8A EIF2AK3 WNK4 PPIG WNT16 SMAD5 OSBPL1A HNF1A SRRM1 PCBP1 ELF1 ZNF512B NUDT21 SRPK1 LGALS3BP POU2F3
WWOX EPHB6 EIF4A3

Link: http://www.ncbi.nlm.nih.gov/gene/29102
